Gene list: HP_LENS_SUBLUXATION
Species: Homo sapiens
Database: MSigDB 2026.2.Hs, Human Phenotype Ontology
Description: Lens subluxation. Partial dislocation of the lens of the eye. [https://orcid.org/0000-0002-0736-9199]
Exact source: HP:0001132

Members (11):
ASPH CBS CHRDL1 COL18A1 COL2A1 ELP4 EMILIN1 LOXL1 P3H2 PCYT1A SALL2
